detection of chemical stimulus involved in sensory perception of pain
Canis lupus familiaris, Gene Ontology annotations

The series of events involved in the perception of pain in which a chemical stimulus is received and converted into a molecular signal.

Identifier: GO:0050968
Synonyms: perception of pain, detection of chemical stimulus; perception of pain, sensory detection of chemical stimulus; perception of pain, sensory transduction of chemical stimulus; sensory detection of chemical stimulus during perception of pain; sensory transduction of chemical stimulus during perception of pain
Parent terms: is a detection of chemical stimulus involved in sensory perception; part of sensory perception of pain
Aspect: biological process
Evidence codes: IBA biological aspect of ancestor

Genes annotated directly (1):
- TRPA1 (transient receptor potential cation channel subfamily A member 1): involved in, IBA
